# Endothelial cell, Soft tissue

Organism: Homo sapiens
Source: CellMarker 2.0
Tissue: Soft tissue
Condition: normal

Marker genes (33):
- ACVRL1 (activin A receptor like type 1): experiment (PMID 31942077)
- ADGRL4 (adhesion G protein-coupled receptor L4): reported as ELTD1; experiment (PMID 31942077)
- APLN (apelin): experiment (PMID 31942077)
- BCL6B (BCL6B transcription repressor): experiment (PMID 31942077)
- BMP6 (bone morphogenetic protein 6): experiment (PMID 31942077)
- BMX (BMX non-receptor tyrosine kinase): experiment (PMID 31942077)
- CAVIN2 (caveolae associated protein 2): reported as SDPR; experiment (PMID 31942077)
- CDH5 (cadherin 5): experiment (PMID 31942077)
- CLEC14A (C-type lectin domain containing 14A): experiment (PMID 31942077)
- DIPK2B (divergent protein kinase domain 2B): reported as CXorf36; experiment (PMID 31942077)
- EDN1 (endothelin 1): experiment (PMID 31942077)
- EMCN (endomucin): experiment (PMID 31942077)
- ESAM (endothelial cell adhesion molecule): experiment (PMID 31942077)
- ESM1 (endothelial cell specific molecule 1): experiment (PMID 31942077)
- FAM124B (family with sequence similarity 124 member B): experiment (PMID 31942077)
- HECW2 (HECT, C2 and WW domain containing E3 ubiquitin protein ligase 2): experiment (PMID 31942077)
- HHIP (hedgehog interacting protein): experiment (PMID 31942077)
- KDR (kinase insert domain receptor): experiment (PMID 31942077)
- MMRN1 (multimerin 1): experiment (PMID 31942077)
- MMRN2 (multimerin 2): experiment (PMID 31942077)
- MYCT1 (MYC target 1): experiment (PMID 31942077)
- PALMD (palmdelphin): experiment (PMID 31942077)
- PEAR1 (platelet endothelial aggregation receptor 1): experiment (PMID 31942077)
- PGF (placental growth factor): experiment (PMID 31942077)
- PLXNA2 (plexin A2): experiment (PMID 31942077)
- PTPRB (protein tyrosine phosphatase receptor type B): experiment (PMID 31942077)
- ROBO4 (roundabout guidance receptor 4): experiment (PMID 31942077)
- SHANK3 (SH3 and multiple ankyrin repeat domains 3): experiment (PMID 31942077)
- SHE (Src homology 2 domain containing E): experiment (PMID 31942077)
- TEK (TEK receptor tyrosine kinase): experiment (PMID 31942077)
- TIE1 (tyrosine kinase with immunoglobulin like and EGF like domains 1): experiment (PMID 31942077)
- VEPH1 (ventricular zone expressed PH domain containing 1): experiment (PMID 31942077)
- VWF (von Willebrand factor): experiment (PMID 31942077)

Cell Ontology: CL:0000115
Papers: B cells are associated with survival and immunotherapy response in sarcoma. Nature 2020 (PMID 31942077)
